Organism: Caenorhabditis elegans
Source: WormEnrichr library GO Biological Process GeneRIF
Set type: genes linked to the term through PubMed papers that mention both

Genes (13):
- alg-5 (Protein argonaute-2)
- clec-41 (Cubilin)
- adr-2 (Double-stranded RNA-specific adenosine deaminase adr-2)
- exc-7 (RRM domain-containing protein)
- mec-8 (RRM domain-containing protein)
- emb-4 (AAA_12 domain-containing protein;DNA2/NAM7 helicase-like C-terminal domain-containing protein;Intron-binding protein aquarius)
- gsk-3 (Glycogen synthase kinase-3)
- fox-1 (Sex determination protein fox-1)
- cpb-3 (Cytoplasmic polyadenylation element-binding protein 3)
- asd-1 (RRM domain-containing protein)
- cebp-1 (CCAAT/enhancer-binding protein homolog 1)
- set-17 (Histone-lysine N-methyltransferase set-17)
- dpl-1 (Transcription factor dpl-1)

Set: regulation of mRNA metabolic process (GO:1903311)
